Relations of Homo sapiens PMP2 in curated interaction databases, through Pathway Commons

PMP2 interacts with AKR1B1 (BioGRID) [PMID 26344197]; CCNDBP1 (IntAct/BioGRID) [PMID 25416956, 31515488]; ENO1 (BioGRID) [PMID 26344197]; HINT1 (BioGRID) [PMID 26344197]; PRNP (IntAct) [PMID 28671123]; SOD1 (BioGRID) [PMID 26344197]; TAGLN2 (BioGRID) [PMID 26344197]; TKT (BioGRID) [PMID 26344197].